Organism: Homo sapiens
Source: Harmonizome dataset PFOCR Pathway Figure Associations 2024
Set type: pathway
Association: protein-pathway associations extracted from figures in published literature
Measurement: association by literature curation

Genes (7):
- EPO (erythropoietin)
- EPOR (erythropoietin receptor)
- JAK1 (Janus kinase 1)
- JAK2 (Janus kinase 2)
- STAT1 (signal transducer and activator of transcription 1)
- STAT2 (signal transducer and activator of transcription 2)
- TYK2 (tyrosine kinase 2)

Gene set: PMC10779157__F3
SHP-1-mediated inhibition of the JAK/STAT signaling pathway (Pathway Figure Optical Character Recognition, )
Study: PMC10779157
Link: https://pfocr.wikipathways.org/figures/PMC10779157__F3.html
